# Amer2

Organism: Mus musculus
Source: miEAA, miRTarBase mature

microRNAs (4):
mmu-miR-7b-5p, mmu-miR-129-5p, mmu-miR-5110, mmu-miR-9-5p
